Disease: Infantile Sialic Storage Disease
Species: Homo sapiens
Database: Rat Genome Database disease ontology annotations
Identifier: DOID:9003820
Synonyms: infantile form sialuria; infantile form sialurias; infantile sialic acid storage disease; infantile sialic acid storage disorder; infantile sialic acid storage disorder (ISSD); ISSD
Parent terms: is a sialuria
Evidence codes: IAGP association of genotype and phenotype

Genes annotated directly (1):
- SLC17A5 (solute carrier family 17 member 5): IAGP from ClinVar; IAGP from OMIM; IAGP from ClinVar PMID:10581036; 3 more
